# Galantamine hydrobromide

Organism: Homo sapiens
Source: DSigDB
Evidence: text mining of abstracts

Genes named with it (11):
- AATF (apoptosis antagonizing transcription factor): PMID 24123207, 20113148, 20169037, 22211487, 24475704, 21818628
- CYP2C8 (cytochrome P450 family 2 subfamily C member 8): PMID 23503455, 21803659, 21630031, 23408070, 20406225
- CDT1 (chromatin licensing and DNA replication factor 1): PMID 23503455, 23503455, 25007760, 23058055, 23058055
- DDR2 (discoidin domain receptor tyrosine kinase 2): PMID 20658794, 21121521, 20406225, 23058055, 24164931, 22021174
- CYGB (cytoglobin): PMID 22624880, 23503455, 21803659, 23408070, 20854695
- BDNF-AS (BDNF antisense RNA): PMID 20865740, 23651687, 22932776, 21820453, 21820453
- SLC25A20 (solute carrier family 25 member 20): PMID 21803117, 20554906, 20458473, 20184872, 21979429, 21403387
- APP (amyloid beta precursor protein): PMID 20378363, 23365783, 22178553, 24704031, 24704031, 20740315
- ACHE (acetylcholinesterase (Yt blood group)): PMID 21300511, 24257197, 22207414, 24794938, 24156269, 23440190
- CHRNA7 (cholinergic receptor nicotinic alpha 7 subunit): PMID 18950900, 21594999, 24391883, 20525543, 20665950
- SH2D3C (SH2 domain containing 3C): PMID 21924263, 22314316, 21889940, 23408070, 20958289, 23220711
